# Cytomegalovirus Infections

Organism: Homo sapiens
Source: Rat Genome Database disease ontology annotations
Evidence codes: EXP inferred from experiment; IAGP association of genotype and phenotype; IDA direct assay; IEP expression pattern; ISO sequence orthology

Infection with CYTOMEGALOVIRUS, characterized by enlarged cells bearing intranuclear inclusions. Infection may be in almost any organ, but the salivary glands are the most common site in children, as are the lungs in adults.

Genes annotated directly (28):
- ACE (angiotensin I converting enzyme): IDA PMID:29752343
- CCL16 (C-C motif chemokine ligand 16): IEP PMID:23593305
- CCL21 (C-C motif chemokine ligand 21): IEP PMID:23593305
- CCL3 (C-C motif chemokine ligand 3): IEP PMID:10353879
- CCL5 (C-C motif chemokine ligand 5): IEP PMID:18513272
- CD1D (CD1d molecule): exacerbates, ISO PMID:17379092
- CXCL10 (C-X-C motif chemokine ligand 10): IEP PMID:23593305
- HLA-G (major histocompatibility complex, class I, G): susceptibility, IAGP PMID:19624485
- IL17D (interleukin 17D): severity, ISO PMID:30209334
- IL27 (interleukin 27): ISO PMID:27926930
- IL33R (interleukin 33 receptor): ISO PMID:25926677
- IL5 (interleukin 5): IEP PMID:22293286
- KLRK1 (killer cell lectin like receptor K1): ISO PMID:28760883 | severity, IAGP PMID:25861030
- MBL2 (mannose binding lectin 2): IAGP PMID:20712489 | severity, IAGP PMID:19715891
- MTHFR (methylenetetrahydrofolate reductase): IDA PMID:19609317 | ameliorates, ISO PMID:19609317
- NCR1 (natural cytotoxicity triggering receptor 1): ISO PMID:26371250 | disease progression, ISO PMID:28643847 | susceptibility, ISO PMID:22267813; ISO PMID:29440507
- NFKBIA (NFKB inhibitor alpha): susceptibility, IAGP PMID:30431214
- PDCD1 (programmed cell death 1): susceptibility, IAGP PMID:19581275
- RIPK3 (receptor interacting serine/threonine kinase 3): severity, ISO PMID:29847649
- SAMHD1 (SAM and HD domain containing deoxynucleoside triphosphate triphosphohydrolase 1): exacerbates, ISO PMID:31548683
- SELP (selectin P): ISO PMID:21457388
- STAT1 (signal transducer and activator of transcription 1): EXP from CTD PMID:16688530
- STAT2 (signal transducer and activator of transcription 2): exacerbates, ISO PMID:29743368
- STING1 (stimulator of interferon response cGAMP interactor 1): ISO PMID:31249303
- TNF (tumor necrosis factor): ISO PMID:7815559
- VCP (valosin containing protein): EXP from CTD PMID:28494016
- VWF (von Willebrand factor): IEP PMID:23593305
- WAS (WASP actin nucleation promoting factor): severity, ISO PMID:30981413

Further genes annotated to more specific terms (7):
HLA-B IL10 IL32 KIR3DS1 RAG1 REN TNFRSF1A

Identifier: DOID:9006262
Synonyms: Cytomegalic Inclusion Disease; Cytomegalic Inclusion Diseases; Cytomegalovirus Infection; Inclusion Disease; Inclusion Diseases; Salivary Gland Virus Disease
Parent terms: is a Herpesviridae Infections
Child terms with annotated genes: cytomegalovirus retinitis (5); human cytomegalovirus infection (3); Alpha/Beta T-Cell Lymphopenia with Gamma/Delta T-Cell Expansion, Severe Cytomegalovirus Infection, and Autoimmunity (1)
